Compounds and their targets, DGIdb
Organism: Homo sapiens

KBP-088: CALCR (agonist; GuideToPharmacology)
α-CGRP: CALCR (agonist; GuideToPharmacology)
AC187: CALCR (inhibitor; GuideToPharmacology)
CT-(8-32) (SALMON): CALCR (inhibitor; GuideToPharmacology)
BI-44370 TA: CALCRL (TTD)
MK-3207: CALCRL (TTD)
CALCITONIN GENE-RELATED PEPTIDE: CALCRL (TdgClinicalTrial)
MK3207: CALCRL (inhibitor; ChEMBL)
BI-44370: CALCRL (inhibitor; ChEMBL)
RIMEGEPANT SULFATE: CALCRL (inhibitor; ChEMBL)
ATOGEPANT: CALCRL (inhibitor; ChEMBL); S100A12 (TTD)
ERENUMAB: CALCRL (inhibitor; ChEMBL, TTD)
TELCAGEPANT: CALCRL (inhibitor; ChEMBL, TTD)
OLCEGEPANT: CALCRL (inhibitor; ChEMBL, TTD)
RIMEGEPANT: CALCRL (inhibitor; ChEMBL, TTD); CYP2C9 (PharmGKB); S100A12 (TTD)
PRENYLAMINE: CALM1 (inhibitor; ChEMBL); KCNH2 (PharmGKB); SCN5A (blocker; ChEMBL)
VACCINIA VACCINE: CALR (NCI)
RIMACALIB: CAMK2B (TTD)
COMPOUND 15B [PMID: 18334293]: CAMK2D (inhibitor; GuideToPharmacology)
COMPOUND 27 [PMID: 18337095]: CAMK2D (inhibitor; GuideToPharmacology)
STO609: CAMKK1 (inhibitor; GuideToPharmacology); CAMKK2 (inhibitor; GuideToPharmacology)
CQ7: CAMKK2 (TTD)
US9623028, Compound 79: CAMKK2 (TTD)
US9623028, Compound 101: CAMKK2 (TTD)
Colforsin daropate hci: CAMP (TTD)
Undecylenic acid derivative 1: CAPN1 (TTD)
Carboxamide derivative 6: CAPN2 (TTD)
Carboxamide derivative 8: CAPN2 (TTD)
Epoxysuccinate derivative 1: CAPN2 (TTD)
Epoxysuccinate derivative 10: CAPN2 (TTD)
Epoxysuccinate derivative 3: CAPN2 (TTD)
Epoxysuccinate derivative 7: CAPN2 (TTD)
Carboxamide derivative 5: CAPN2 (TTD)
Epoxysuccinate derivative 5: CAPN2 (TTD)
Epoxysuccinate derivative 6: CAPN2 (TTD)
Carboxamide derivative 10: CAPN2 (TTD)
Carboxamide derivative 9: CAPN2 (TTD)
Epoxysuccinate derivative 2: CAPN2 (TTD)
Epoxysuccinate derivative 8: CAPN2 (TTD)
Epoxysuccinate derivative 9: CAPN2 (TTD)
